Organism: Homo sapiens
Source: Enrichr library HuBMAP ASCT plus B augmented w RNAseq Coexpression
Set type: marker genes of a cell type
Resource: https://hubmapconsortium.github.io/ccf-asct-reporter/

Genes (101):
- AOAH (acyloxyacyl hydrolase)
- ARHGAP9 (Rho GTPase activating protein 9)
- BIN2 (bridging integrator 2)
- C11orf21 (chromosome 11 open reading frame 21)
- CCL5 (C-C motif chemokine ligand 5)
- CCR2 (C-C motif chemokine receptor 2)
- CCR5 (C-C motif chemokine receptor 5)
- CD2 (CD2 molecule)
- CD244 (CD244 molecule)
- CD247 (CD247 molecule)
- CD300A (CD300a molecule)
- CD3D (CD3 delta subunit of T-cell receptor complex)
- CD3E (CD3 epsilon subunit of T-cell receptor complex)
- CD40LG (CD40 ligand)
- CD48 (CD48 molecule)
- CD5 (CD5 molecule)
- CD52 (CD52 molecule)
- CD6 (CD6 molecule)
- CD7 (CD7 molecule)
- CD8A (CD8 subunit alpha)
- CD8B (CD8 subunit beta)
- CD96 (CD96 molecule)
- CLIC3 (CLIC family member 3)
- CST7 (cystatin F)
- CTSW (cathepsin W)
- CXCR3 (C-X-C motif chemokine receptor 3)
- CYTH4 (cytohesin 4)
- CYTIP (cytohesin 1 interacting protein)
- DOK2 (docking protein 2)
- DPEP2 (dipeptidase 2)
- FASLG (Fas ligand)
- FCGR3A (Fc gamma receptor IIIa)
- FCRL6 (Fc receptor like 6)
- GBP5 (guanylate binding protein 5)
- GIMAP1 (GTPase, IMAP family member 1)
- GIMAP4 (GTPase, IMAP family member 4)
- GIMAP5 (GTPase, IMAP family member 5)
- GIMAP7 (GTPase, IMAP family member 7)
- GNLY (granulysin)
- GPR171 (G protein-coupled receptor 171)
- GRAP2 (GRB2 related adaptor protein 2)
- GZMA (granzyme A)
- GZMB (granzyme B)
- GZMH (granzyme H)
- GZMK (granzyme K)
- GZMM (granzyme M)
- HCST (hematopoietic cell signal transducer)
- ICOS (inducible T cell costimulator)
- IL18RAP (interleukin 18 receptor accessory protein)
- IL2RB (interleukin 2 receptor subunit beta)
- IL2RG (interleukin 2 receptor subunit gamma)
- ITGAL (integrin subunit alpha L)
- JAML (junction adhesion molecule like)
- KLRB1 (killer cell lectin like receptor B1)
- KLRF1 (killer cell lectin like receptor F1)
- LTB (lymphotoxin beta)
- MYO1F (myosin IF)
- NCR3 (natural cytotoxicity triggering receptor 3)
- NKG7 (natural killer cell granule protein 7)
- P2RY10 (P2Y receptor family member 10)
- PRF1 (perforin 1)
- PSTPIP1 (proline-serine-threonine phosphatase interacting protein 1)
- PTGDR (prostaglandin D2 receptor)
- PTPRCAP (protein tyrosine phosphatase receptor type C associated protein)
- PYHIN1 (pyrin and HIN domain family member 1)
- S1PR4 (sphingosine-1-phosphate receptor 4)
- SASH3 (SAM and SH3 domain containing 3)
- SELL (selectin L)
- SH2D1A (SH2 domain containing 1A)
- SIRPG (signal regulatory protein gamma)
- SLAMF6 (SLAM family member 6)
- SNX20 (sorting nexin 20)
- TAGAP (T cell activation RhoGTPase activating protein)
- TBX21 (T-box transcription factor 21)
- THEMIS (thymocyte selection associated)
- TIGIT (T cell immunoreceptor with Ig and ITIM domains)
- TNFSF8 (TNF superfamily member 8)
- TRAC (T cell receptor alpha constant)
- TRAF3IP3 (TRAF3 interacting protein 3)
- TRAT1 (T cell receptor associated transmembrane adaptor 1)
- TRAV12-2 (T cell receptor alpha variable 12-2)
- TRAV12-3 (T cell receptor alpha variable 12-3)
- TRAV13-1 (T cell receptor alpha variable 13-1)
- TRAV4 (T cell receptor alpha variable 4)
- TRBC1 (T cell receptor beta constant 1)
- TRBC2 (T cell receptor beta constant 2)
- TRBV19 (T cell receptor beta variable 19)
- TRBV2 (T cell receptor beta variable 2)
- TRBV20-1 (T cell receptor beta variable 20-1)
- TRBV29-1 (T cell receptor beta variable 29-1)
- TRBV5-1 (T cell receptor beta variable 5-1)
- TRBV6-5 (T cell receptor beta variable 6-5)
- TRBV7-2 (T cell receptor beta variable 7-2)
- TRBV7-9 (T cell receptor beta variable 7-9)
- TRDC (T cell receptor delta constant)
- TRGC2 (T cell receptor gamma constant 2)
- TRGV10 (T cell receptor gamma variable 10 (non-functional))
- UBASH3A (ubiquitin associated and SH3 domain containing A)
- XCL2 (X-C motif chemokine ligand 2)
- ZAP70 (zeta chain of T cell receptor associated protein kinase 70)
- ZNF683 (zinc finger protein 683)

Gene list: Mature Natural Killer (id:401)
